Organism: Homo sapiens
Source: ChEA3 tissue library, heart
Content: genes co-expressed with the factor in samples of this tissue

Co-expressed genes (300):
RP11-533K9.3 PRSS1 RP11-329N22.2 WFDC2 DMRT3 AC133965.1 HMGB1P47 PRSS3P2 FUNDC2P2 RP11-972K6.1 HOXD13 RPL31P63 RNASE9 RPS16P8 LYPD4 UGT1A8 OR10W1 KRT18P23 DLX4 GPRC6A RP11-247I13.6 HTR5A H3-5 ST13P12 RIMS2
KRT16P3 PCMTD1P7 RP1-212G6.4 OR7A17 RPL23AP46 IQCF5 AP000797.1 AC004980.8 RP11-681L4.2 RP11-655M14.4 AP000563.2 AC009502.1 RP11-746P2.6 RP11-129B9.1 NOL4 OR10S1 PGLYRP4 RP11-510I21.1 RPL31P35 GATA3 RP11-188I24.1 RP5-1106E3.1 MAGEA3 RP11-397E7.2 RP11-179A10.2
CACNG4 TRIM53BP MTCO1P4 GPR87 TBCAP1 OR8B7P INHBE PCMTD1P2 ATP12A INSM1 PRAC1 RPL21P129 CTB-96E2.2 OR1F1 RP11-1029M24.1 ISL1 ARG2 PGLYRP3 RP11-164H5.1 TMEM196 KRT18P42 PAICSP7 OR7E35P RP11-601H16.1 NODAL
PCDH8 RP11-357G3.2 BMP4 CTH RPL31P61 ZP4 SNX6P1 RPL18AP16 RARS1P1 AC005795.1 RPL22P11 RPL34P18 BPIFA1 RPL31P7 FGFBP1 PSMC1P4 DPPA3P2 RP11-700P18.2 RP11-131K17.1 KRT16P1 RP1-153P14.3 DLX3 IFNL3P1 RPL23AP38 EME1
PSMC1P10 SLC39A2 NPM1P41 STK33P1 LCE1E DDX3P3 KRT18P10 BNIP3P38 RPL23AP19 IL19 HMGB1P18 PHOX2A ZNF736P10Y FOLR1 AC004938.5 RPS6P22 RP11-488C13.1 RP11-630I5.1 RP11-56H16.1 RP11-265D20.1 TRAPPC2P4 RPL23AP31 DRD5P2 TMEM92 NEUROD2
LGALS16 CTC-359D24.3 S100A14 WFDC9 GPR143YP RPS11P7 RPL35P9 RP11-758G22.2 RAD51 KAAG1 RP11-8P13.1 SLC4A1APP2 GSTA3 RP4-614C10.4 RP11-734E19.1 GPATCH11P1 AC109815.2 TBCAP3 YPEL5P2 RPL12P37 DMRT1 RPS26P54 SEC63P2 RP11-373E16.1 SC22CB-1E7.1
RP11-641A6.5 TBR1 RP11-356M20.2 RP11-221H10.2 FOXQ1 UNC93A MRPS36P5 HPCA CPN1 AGKP1 TNP1 CBX1P4 RPL18AP8 KCNH5 GPR83 RP11-849F2.10 RP11-312J18.5 VAX1 CLDN10 HSP90AB6P SGCZ RP11-367E12.4 RPL12P1 CRH AC010240.3
FRG2B EDARADD RPS10P20 BANF2 FTLP8 CT45A10 RP11-342F17.2 AC090453.1 SLC6A15 SUB1P4 RP11-161H23.10 IGDCC3 RPL6P21 RP3-477M7.5 KLK6 RPS3AP46 MCIDAS CENATAC CENPW HMGN1P38 AC005262.4 PRR13P3 CMTM7 RPL23AP78 GRHL2
AF165138.7 PTMAP3 SUB1P3 TPM4P1 CIMIP2A RPL10AP5 DLX5 MARVELD2 RP11-234B24.5 RPS3 RPL23AP57 CYCSP11 MRRFP1 TAC3 HOXB5 BOD1L2 RPL22P22 RP13-266I11.1 RDH12 FSCN3 RP11-69L16.3 CTD-2299E8.1 XRCC6P1 FOXF1 RPL23AP71
EPCAM CTD-2571L23.9 RP11-290O12.1 AC092106.2 NLRP8 RNF39 PITX1 RAB25 GPR50 RPL23AP77 SLC2A3 MED15P9 AC007394.3 ADAMTS18 DMRTA2 PCDHA1 RP11-758I14.3 H2AZP6 RP4-575N6.2 TRBV30 RP11-5P18.1 PRSS16 NECTIN4 CBX3P7 RP1-296G17.3
ACTL8 ARID3A KRT18P20 RPL29P2 HNRNPDLP2 RP11-234N17.1 SMAGP B3GNT4 TMSB4XP3 KCNK12 RPS10P27 NEUROD1 TTC22 MIS18A KRT18P19 MC5R PNRC2P1 KATNBL1P6 AC105342.1 SETP14 CTD-2302E22.1 RSPH9 NPAS4 KRT8P9 RP11-33E24.3
OTX2 APOC1P1 LIM2 NKAIN4 C1orf87 AMELY RPL23AP61 RP11-478B9.2 AC079834.1 RP11-67P15.1 RPS24P14 FAM89A KRT8P32 HSPD1P7 OR7E106P SCML2P1 WFDC10A RP11-69M1.1 LRRN1 CCDC74BP1 RPL10AP6 RP11-419L20.2 PABPC3 CTC-281F24.2 SLC19A1

Transcription factor: HOXC13 (homeobox C13)
